cytotrophoblast, placenta full term
Homo sapiens, Human Reference Atlas ASCT+B tables

Located in: chorionic ectoderm (from chorion); chorionic ectoderm (from chorionic plate); trophoblast island
Organ: placenta full term
References: doi:10.1016/S0143-4004(05)80438-2; doi:10.1016/j.ajpath.2014.08.006; doi:10.1016/j.jim.2003.03.001; doi:10.1053/plac.2000.0559; doi:10.1095/biolreprod.106.055244

Gene markers (3):
- TP63 (tumor protein p63)
- EGFR (epidermal growth factor receptor)
- KRT7 (keratin 7)
